# hematopoietic stem cell migration

Organism: Rattus norvegicus
Source: Gene Ontology annotations
Aspect: biological process
Evidence codes: ISO sequence orthology

The orderly movement of a hematopoietic stem cell from one site to another. A hematopoietic stem cell is a cell from which all cells of the lymphoid and myeloid lineages develop, including blood cells and cells of the immune system.

Genes annotated directly (4):
- Kit (KIT proto-oncogene receptor tyrosine kinase): acts upstream of or within, ISO
- Bcl11b (BCL11 transcription factor B): involved in, ISO
- Cxcr4 (C-X-C motif chemokine receptor 4): acts upstream of or within, ISO
- Mtch2 (mitochondrial carrier 2): acts upstream of or within, ISO

Further genes annotated to more specific terms (5):
Enpp1 Ext1 Gas6 Jam2 Jam3

Identifier: GO:0035701
Synonyms: hemopoietic stem cell migration
Parent terms: is a cell migration
Child terms with annotated genes: hematopoietic stem cell migration to bone marrow (5)
